# ENDOCRINE SYSTEM DISEASE

Organism: Homo sapiens
Source: Enrichr library Jensen DISEASES Curated 2025
Set type: genes associated with a disease
Resource: http://diseases.jensenlab.org/

Genes (181):
RAD50 CDC73 MSH2 SEMA7A TXNRD2 MAP3K1 SERPINA6 CTNNB1 PRL CBX2 FTO C14orf39 DUOXA2 BNC1 TPO IL6 SYCE1 SMCHD1 RAD51C APOA4 TP53 FEZF1 SLC5A5 TOX3 AMHR2
DIAPH2 NR3C1 ITPR3 FMR1 IGSF1 OPCML NR5A1 CHEK2 HSF2BP YAP1 SHOX CTLA4 KISS1R PAX8 NKX2-5 STK11 LHX4 DHH MCM8 TSHR SOX3 CCDC141 ANOS1 AXL FSHB
OAS1 GDF9 PMS2 AKT1 TG BTK LHCGR TRHR MLH1 NBN SRY OTX2 WNT4 PROK2 DUSP6 WT1 MKRN3 ZFPM2 IRS4 ERCC6 HLA-DQB1 HFM1 SUOX RAB5B GLI2
CYP19A1 BRCA2 SPRY4 SOX10 AOPEP APCS SRD5A2 PROKR2 WDR11 POF1B NKX2-1 LHX3 SYCP2L PALB2 MRAP GNRH1 FGF8 CHD7 DUOX2 BARD1 GNAS SCGB3A2 CALCB CALCA TP63
NSMF FH MEN1 SUMO4 AR AIRE CDH1 DHX37 PROP1 GATA4 FOXP3 IL17RD KISS1 FTHL17 MSH6 FOXE1 FLRT3 CHGB SLC26A4 AARS2 HSD17B3 TBL1X CCR5 APOE FGFR1
THRA INS RAD51D PIK3CA KRR1 AMH PDE11A FSHR MCM4 PTPN22 CYP11B2 PRKN ERBB4 DENND1A CD40 SOX9 FOXL2 APC KMT2D MRE11 IL2RA FANCM MSH5 MEIOB HESX1
HLA-DQA1 SEMA3A NDNF TCF12 STAG3 IYD GLIS3 HNF1A GH1 SOX2 MC2R TSHB HS6ST1 NR0B1 GHRHR NNT DMRT1 BMP15 INSR HLA-DRB1 THADA BRIP1 XRCC2 ARMC5 FGF17
FIGLA HMGA2 MSH4 BRCA1 POU1F1 NOBOX
